# nuclear-transcribed mRNA catabolic process, nonsense-mediated decay (GO:0000184)

Organism: Caenorhabditis elegans
Source: WormEnrichr library GO Biological Process AutoRIF
Set type: genes linked to the term through PubMed papers that mention both

Genes (32):
- smg-4 (UPF3 domain-containing protein)
- daf-18 (Phosphatidylinositol 3,4,5-trisphosphate 3-phosphatase and dual-specificity protein phosphatase daf-18)
- sym-2 (RNA-binding protein sym-2;RRM domain-containing protein)
- rpl-12 (Large ribosomal subunit protein uL11)
- smg-3 (MIF4G domain-containing protein)
- unc-54 (Myosin-4)
- gna-2 (glucosamine-phosphate N-acetyltransferase)
- gld-1 (Female germline-specific tumor suppressor gld-1)
- goa-1 (Guanine nucleotide-binding protein G(o) subunit alpha)
- noah-2 (PAN domain protein)
- smg-6 (PIN domain-containing protein;PINc domain-containing protein)
- disl-2 (DIS3-like exonuclease 2)
- smg-1 (Serine/threonine-protein kinase smg-1)
- F46C5.9 (WD_REPEATS_REGION domain-containing protein)
- daf-16 (Forkhead box protein O)
- Y75B12B.1 (Mos1 transposase HTH domain-containing protein)
- sel-12 (Presenilin sel-12)
- atf-6 (Transcription factor atf-6 homolog)
- mrpl-36 (Ribosomal protein)
- smg-2 (Regulator of nonsense transcripts 1)
- sfa-1 (Branchpoint-bridging protein)
- lin-12 (lin-12/Notch intracellular domain)
- pha-4 (Defective pharyngeal development protein 4)
- rpl-3 (Large ribosomal subunit protein uL3)
- daf-2 (Insulin-like receptor subunit beta;Protein kinase domain-containing protein;receptor protein-tyrosine kinase)
- hrpf-1 (RRM domain-containing protein)
- pek-1 (Eukaryotic translation initiation factor 2-alpha kinase pek-1)
- phg-1 (Growth arrest-specific protein 1 homolog)
- lin-45 (Raf homolog serine/threonine-protein kinase)
- smg-5 (PIN domain-containing protein)
- exos-3 (Exosome complex component RRP40)
- myo-3 (Myosin-3)
